Set: epiphysis
Species: Danio rerio
Database: FishEnrichr library Anatomy GeneRIF
Set type: genes linked to the term through PubMed papers that mention both

Genes (14):
- cart1 (cocaine- and amphetamine-regulated transcript 1)
- crmp1 (collapsin response mediator protein 1)
- ddc (dopa decarboxylase)
- elovl4a (ELOVL fatty acid elongase 4a)
- elovl4b (ELOVL fatty acid elongase 4b)
- ihha (Indian hedgehog signaling molecule a)
- nectin1a (nectin cell adhesion molecule 1a)
- nectin1b (nectin cell adhesion molecule 1b)
- nxph1 (neurexophilin 1)
- prune2 (prune homolog 2 with BCH domain)
- rxfp1 (relaxin family peptide receptor 1)
- tac1 (tachykinin precursor 1)
- tp63 (tumor protein p63)
- unc119a1 (unc-119 lipid binding chaperone a1)
